NFYC (nuclear transcription factor Y subunit gamma)
Homo sapiens, ChEA3 tissue library, cervix

Content: genes co-expressed with the factor in samples of this tissue

Co-expressed genes (300):
NDUFS8, RBM42, TUBG1, MRPS26, PRCC, MRPL2, HSD17B10, RHOG, PQBP1, DDX49, NOC4L, SSNA1, ABCF1, ASCC2, EDF1, SRM, ITPA, OAZ1, MRPL4, MRPL34, IFITM3, EXOSC4, HPDL, UBL7, ECHS1,
KCNH4, GADD45GIP1, CATSPER3, AIMP2, ARMC6, NDUFB11, GAL, COPE, SGTA, BYSL, PTGES2, PLK1, IDH3G, USF2, MAGEA1, CSTF2, MPV17L2, SLC35C1, SF3B4, SNRPA, POLR2E, BLVRB, C19orf53, KRI1, SAC3D1,
CNPY3, PUF60, HSPB1, SCAND1, NUDT1, WBP11, LSM4, NTMT1, CITED4, TIMM17B, MRPL23, PSMC4, AKR1B1, RHBDD2, MRPL12, PFDN6, TEAD4, DUSP9, NHLH1, SLC25A39, BABAM1, MCRS1, NOB1, GRINA, DEAF1,
HRAS, SLC25A11, KHSRP, RPL8, RANBP3, MRM3, PTBP1, NOC2L, MRPS12, CRIP1, ATP5MC2, ST6GALNAC4, SF3A1, PSMC3, RHOV, PPAN, IMP4, SURF2, SOD1, AC104534.3, ADRM1, RPP25, PRDX2, SCYL1, PFDN2,
SNRPC, SNU13, TMEM11, NDUFA13, DYNC2I2, TUBB4B, STIP1, CCDC86, DDX54, FARSA, PES1, CLPTM1, FKBP2, GET3, HOXC10, SPR, SIX2, EXOSC5, PRPF19, KRT8P45, NPRL3, H2AX, RRP9, CTD-2369P2.12, NUDC,
COA4, CRTC2, CCNO, AURKAIP1, NDUFAF3, MAP2K6, CUTA, IMPDH1, SDF2L1, FLYWCH2, UBAP2L, ECH1, AAAS, RNF220, PEX14, CLPP, EEF1GP1, MEN1, ERAL1, MRPS34, LY6E, B4GALT2, PFN1, MRPS21, RTL8A,
FBRSL1, CDC37, KRTCAP2, RNASEK, CIAO2B, PA2G4, UTP14A, TOMM40, RP11-372E1.1, RPUSD2, MBD6, SGF29, SRRT, MRPL28, PRELID1, NDUFS3, POP7, NDUFS6, TRIM28, MRPS2, PMF1, EFHD2, HAUS7, TMEM147, UQCC4,
ATP5IF1, ALG3, SNRPD3, NME1, JTB, POLR2L, QRICH1, PPME1, COASY, CAPNS1, PACSIN3, RPL19, RPS16, ORAI1, GPX1, GPATCH4, TTLL12, MRPS18A, ELOF1, TMEM109, MRPS24, HPCAL1, MRPL54, LDHAP3, UBE2M,
CYBA, RP11-977G19.10, DCPS, DDX39A, CYC1, SLC25A22, TAF6, SF3A2, MRPL16, SLC25A6, FOXM1, SNRNP25, ATP5MF, KCNQ4, CDK16, PRDX6, TUFM, YBX1P2, DOHH, PCBD1, AIFM2, DPH2, CCT3, MRPS15, FEN1,
GAPDHP40, EMC6, BBLN, MIF, MDH2, C1QTNF12, RP11-382M14.1, MRPL37, NENF, PSMB4, CCDC124, BCL7B, TALDO1, CTD-2054N24.1, BRIX1, PIERCE1, ARF1, CLASRP, MRPL17, ZDHHC12, URM1, PNKD, HNRNPF, CDC34, THOP1,
LDHAP7, COX5A, CSNK2B, PRR22, CCDC137, AIFM1, SF3B2, CMBL, TLE5, XAB2, PSMD3, MLX, HIGD2A, CHERP, WDR46, RP4-583P15.14, NCBP2AS2, ASS1P9, MTND4P24, RMDN3, EFNA4, GPS2P1, TRAP1, HOXC13, MTFP1,
SIGMAR1, GLRXP3, MLF2, ERI3, PPIF, MAD2L2, GAPDHP66, FAM174C, GORASP1, PCGF2, G6PC3, MRTO4, GAMT, CCDC51, ASS1P11, SART1, SWI5, CKB, METTL13, RP11-815J4.7, HMG20B, PRDX5, TLX3, NDUFA11, TIMM13
